Organism: Homo sapiens
Source: MSigDB 2026.2.Hs, Human Phenotype Ontology

Members (29):
CHD7, CHN1, DONSON, ESCO2, FAAP100, FANCA, FANCB, FANCC, FANCD2, FANCE, FANCI, FANCL, FGFR2, FLNB, GLI3, LMBR1, MAFB, RBM8A, RECQL4, RIPK4, RPL26, SALL4, SF3B4, TBX3, TBX5,
TRIO, WNT7A, XRCC2, ZIC3

Set: HP_ABSENT_FOREARM_BONE
Absent forearm bone. Absence of one or more forearm bones associated with congenital failure of development. [https://orcid.org/0000-0002-0736-9199]
Exact source: HP:0003953
